Organism: Homo sapiens
Source: ChEA3 tissue library, innate immunity
Content: genes co-expressed with the factor in samples of this tissue

Co-expressed genes (300):
GAS2, SMC2, PRAC2, NCAPG2, PBK, SIGLEC29P, SIGLEC28P, ONECUT2, TOP2A, CENPF, HNRNPA1, SF3B3, RAD21, DUSP5P1, ATAD2, IFITM5, ELOVL6, ERLEC1P1, CYB5B, CSE1L, NUF2, TCL1B, MFAP3L, DLGAP5, PARP1,
SNX18P7, KIF11, GLRB, DIPK1C, RP11-325P15.1, GINS1, ASPM, MBTPS1, TUBA1B, CIT, CAND1, TIMELESS, MNX1, ADAMTS18, PAICS, CCDC68, TRDC, MCM4, THNSL1, TRDJ3, BAZ1B, CBX2, SHCBP1, SUPT16H, NKD2,
TICRR, TMPO, PRKDC, TUBB, AC005682.6, ANO4, C12orf75, PTGES3, HSP90AB1, MGAT3, NKAIN2, NCAPG, MDC1, TCL1A, PRC1, PDLIM1, ANP32E, HSPD1, RP11-551L14.8, LDHB, GLT1D1, CDCA2, NLRP6, KIF2C, KIF15,
NUP205, GTF2I, SSRP1, CDC25A, CCT2, CEP55, LCT, PTMA, STMN1, KIF14, SLFN13, SHISA7, SIX1, TUBA8, INCENP, RP11-520B13.8, SRPK1, NCAPD2, WNT10B, POGLUT2, RRM1, HOXB4, CIP2A, ARHGAP11A, TTK,
RPL12P10, RPL6, FAM220CP, NEK2, USP13, VIRMA, RP11-599J14.2, RAPGEF5, TRDJ2, DNAJC12, AURKA, CBX3, NUSAP1, KPNA2, DTL, RP11-326C3.4, USP1, HMGA1P8, PANK1, WDHD1, CSNK2A1, IPO5, BUB1, RAD54B, PARPBP,
BRI3BP, DDN, TPX2, HMMR, TFDP1, ZNF705EP, NAE1, SNX25P1, RUMY3, ZBED1P1, OXCT1, ADNP, HMGB1, SIX4, MND1, KNL1, KCNMB2, DLX1, SKA3, CKAP5, UBE2T, MLEC, HNRNPU, ANLN, MKI67,
RP11-38J22.2, HEATR1, SPDL1, RP11-415I12.2, UTP20, XPO1, POLR3B, BUB1B, KPNB1, SLC10A5, VN1R51P, SMARCC1, RP4-657E11.10, NSD2, HNRNPD, KIF4A, RP11-22B23.2, NUP160, PLK4, CDC6, CENPE, FTSJ3, GMPS, PRR11, UHRF1,
TRDJ4, NDC1, LBR, DEPDC1, BRCA1, DCAF7, C9orf40, SRSF9, AKAP1, INSM1, KIFC1, PPM1E, SPDYE12, DHX9, TOPBP1, RAD54L, DROSHA, NNT, ACTG1, SRSF1, ZNRF2P2, STIL, CDH17, CTCF, PPAT,
STAU2, DCLRE1A, TBX20, ANP32A, POLQ, AC108463.2, ARHGAP19, XPOT, GMNN, RHPN2, RUMY4, MAD2L1, ETV4, RPL7L1, MCM6, NUP155, RFWD3, VARS1, ORC1, DNM1L, CYP2C8, MELK, RMI1, SGO2, ARHGAP42,
EPHB4, GTSF1, MYBPC2, EPRS1, PFKM, MYBPH, CKAP2, TERF2, ECT2, ACRV1, TRUB1, ANP32B, KNTC1, CCNB1IP1, RP11-381E24.1, PGGHG, GOLGA8UP, GAPDH, ELAVL1, PRICKLE1, SENP1, TOMM20, NUP133, EEF1A1, CENPA,
FANCI, PABPC1, RP11-551L14.7, MCM7, ATRNL1, RAN, MCM8, WDR41, ODC1, LDHA, RP11-540B6.3, SDK2, DCAF12, SMC4, NEK2P4, CCNB1, UBE2C, AKAP8P1, FAM81A, VN1R42P, EXO1, ZHX1, NUP153, KIF20B, XRCC6,
TEX14BP, BHLHE23, DDX19A, NUCKS1, RP11-420C9.1, SUDS3, MYO6, DHFR, GXYLT2, KLHL4, CCT3, B4GALNT1, ODF2, SNRNP48, CCT5, ZWILCH, RAB40B, CDC27, AMBN, RACGAP1, CHAMP1, MCM10, RBMX, XRCC5, RP11-603J24.9

Transcription factor: TIGD4 (tigger transposable element derived 4)
